Organism: Canis lupus familiaris
Source: Gene Ontology annotations
Aspect: biological process
Evidence codes: IBA biological aspect of ancestor; IEA electronic annotation

Genes annotated directly (3):
- F2R (coagulation factor II thrombin receptor): involved in, IBA; IEA
- F2 (coagulation factor II, thrombin): involved in, IBA; IEA
- EMILIN2 (elastin microfibril interfacer 2): involved in, IBA; IEA

Genes annotated directly: involved in, IEA (8):
ST3GAL4, PRDX2, NFE2L2, ENPP4, CD36, F12, SERPINE1, HPSE

Further genes annotated to more specific terms (4):
SERPINF2, APOH, THBS1, HRG

GO term: positive regulation of blood coagulation
Any process that activates or increases the frequency, rate or extent of blood coagulation.
Identifier: GO:0030194
Synonyms: up regulation of blood coagulation; up-regulation of blood coagulation; upregulation of blood coagulation
Parent terms: is a regulation of blood coagulation; is a positive regulation of coagulation; is a positive regulation of wound healing; is a positive regulation of hemostasis
Regulates: positively regulates blood coagulation
Child terms with annotated genes: negative regulation of fibrinolysis (5)
